Set: aldh2
Species: Homo sapiens
Database: Harmonizome dataset GeneRIF Biological Term Annotations
Description: aldehyde dehydrogenase 2 family (mitochondrial). This protein belongs to the aldehyde dehydrogenase family of proteins. Aldehyde dehydrogenase is the second enzyme of the major oxidative pathway of alcohol metabolism. Two major liver isoforms of aldehyde dehydrogenase, cytosolic and mitochondrial, can be distinguished by their electrophoretic mobilities, kinetic properties, and subcellular localizations. Most Caucasians have two major isozymes, while approximately 50% of Orientals have the cytosolic isozyme but not the mitochondrial isozyme. A remarkably higher frequency of acute alcohol intoxication among Orientals than among Caucasians could be related to the absence of a catalytically active form of the mitochondrial isozyme. The increased exposure to acetaldehyde in individuals with the catalytically inactive form may also confer greater susceptibility to many types of cancer. This gene encodes a mitochondrial isoform, which has a low Km for acetaldehydes, and is localized in mitochondrial matrix. Alternative splicing results in multiple transcript variants encoding distinct isoforms.[provided by RefSeq, Mar 2011] (NCBI Entrez Gene Database, 217)
Set type: biological term
Association: gene-biological term associations from literature-supported statements describing functions of genes
Measurement: association by literature curation

Genes (27):
ADH1B ADH1C ADIPOQ ALDH1A1 ALDH1B1 ALDH2 ALDH3A1 ANKK1 APP CCND2 CEP164 CYP2E1 DHDH DRD2 GSTM1 GSTP1 GSTT1 HSPA5 HTR2A MDM2 MIR34A NEWENTRY NOS3 NQO1 OPRM1
RAD23B SIRT3
